# Hypokinesia

Organism: Homo sapiens
Source: DisGeNET, all sources
Class: Finding

Score 0.3 or more (3):
APOD, GCH1, OPRL1

Score 0.1 to 0.3 (43):
ACTA1, SLC25A4, CFL2, DDC, GBA1, GLRA1, LAMA2, LAMP2, MPZ, MTM1, MUSK, MYOD1, NEB, NUP88, POLG, PPP2R2B, PRNP, RAPSN, SLC6A3, SNCA, TH, TPM2, TPM3, PDE8B, DPM2,
AIFM1, GPHN, KLHL41, POLG2, ATP13A2, RRM2B, MRPS16, PAM16, WWOX, LMOD3, TWNK, FIGNL1, SLC52A2, GFM1, KLHL40, UNC80, DOK7, ALG11

Score below 0.1, mostly text-mined (1):
ADSL

UMLS: C0086439
